GO term: magnesium ion transport
Species: Gallus gallus
Database: Gene Ontology annotations
Description: The directed movement of magnesium (Mg) ions into, out of or within a cell, or between cells, by means of some agent such as a transporter or pore.
Identifier: GO:0015693
Parent terms: is a metal ion transport
Child terms with annotated genes: magnesium ion transmembrane transport (20)
Aspect: biological process
Evidence codes: IBA biological aspect of ancestor; IEA electronic annotation; ISS sequence or structural similarity

Genes annotated directly (2):
- CNNM4 (cyclin and CBS domain divalent metal cation transport mediator 4): involved in, IBA
- SLC41A2 (solute carrier family 41 member 2): involved in, IEA; ISS

Genes annotated directly: involved in, IEA (7):
A0A8V0XG22 A0A8V0YTP2 MAGT1 NIPA1 NIPAL4 SLC41A1 TUSC3

Genes annotated directly: involved in, IEA; IBA (5):
- LOC769755 (magnesium transporter NIPA2-like)
- NIPA2 (non imprinted in Prader-Willi/Angelman syndrome 2)
- NIPAL1 (NIPA like domain containing 1)
- NIPAL2 (NIPA like domain containing 2)
- NIPAL3 (NIPA like domain containing 3)

Further genes annotated to more specific terms (7):
- MRS2 (MRS2, magnesium transporter)
- A0A8V0YTN5
- ZDHHC13 (zinc finger DHHC-type containing 13)
- TMEM94 (transmembrane protein 94)
- CNNM2 (cyclin and CBS domain divalent metal cation transport mediator 2)
- SLC11A1 (solute carrier family 11 member 1)
- SLC41A3 (solute carrier family 41 member 3)
